Organism: Homo sapiens
Source: Enrichr library Rummagene signatures
Set type: gene sets mined from supplementary tables of open-access papers
Resource: https://rummagene.com/

Labelled up (21):
- PRDM9 (PR/SET domain 9)
- DAPK1 (death associated protein kinase 1)
- NGFR (nerve growth factor receptor)
- CD180 (CD180 molecule)
- CXCR4 (C-X-C motif chemokine receptor 4)
- PRDM7 (PR/SET domain 7)
- MUC15 (mucin 15, cell surface associated)
- RNF144A (ring finger protein 144A)
- PLCB4 (phospholipase C beta 4)
- CALB1 (calbindin 1)
- MSR1 (macrophage scavenger receptor 1)
- NRK (Nik related kinase)
- TSPYL5 (TSPY like 5)
- CDH18 (cadherin 18)
- ABCB1 (ATP binding cassette subfamily B member 1)
- SUSD5 (sushi domain containing 5)
- DOCK8 (dedicator of cytokinesis 8)
- ADAMTS1 (ADAM metallopeptidase with thrombospondin type 1 motif 1)
- NUP205 (nucleoporin 205)
- BCHE (butyrylcholinesterase)
- LGALS12 (galectin 12)

Set: PMC6299474-41598 2018 36231 MOESM6 ESM.xlsx-Sheet1-Top Ten Up-Regulated Genes In MDA-RES Cells
Study: PMC6299474
